Organism: Homo sapiens
Source: Enrichr library Achilles fitness
Set type: genes whose shRNA knockdown changes the fitness of a cancer cell line more than in other lines
Resource: http://www.broadinstitute.org/achilles

Fitness increased (57):
POLR2J3 UBA1 ZNF91 PAK2 ZMIZ1 CYP2A13 BMPR1A DDX19B PLRG1 RPS12 PGF ZNF780B YME1L1 TIMM8A CDH5 ZFR ONECUT1 SLC37A1 ZFP36L2 KDM1A KRT7 NR4A3 ZKSCAN4 POLE POU5F1
MUC7 SPATS2L BCCIP CDKL1 RANBP2 APC HOXC8 UBE2A MED14 ZSCAN32 MAX POLR2J2 NRF1 ATF4 SLC10A6 TOMM40 CARS1 PDCD1 BCHE PNPT1 DRP2 SLC2A5 GMPR ATP6V0C UBC
OR3A2 POU5F1B MAPK1 UHMK1 H2BW2 AKNA PAK1IP1

Fitness decreased (44):
ADK, ADSL, AIRE, AQP12A, ARNT, BCLAF1, BCR, CDK9, CHRNG, CRELD1, CYP2R1, DOCK5, EGLN2, ELL, ERBIN, GNB1L, GPR19, GTF2A1L, H1-7, HNF4G, HNRNPR, IL21, INSM2, ITPK1, LARS1,
LOC731605, MICA, MXD4, OPN1LW, PCDHB4, PLXNA4, PPP4R1, PRKAR2A, PRODH, SLC35E2B, SPSB1, STX6, SUZ12, TFDP2, TOP2A, TRPM3, WFDC10B, WNT2B, XBP1

Gene set: SNUC2A-large intestine
